GO term: positive regulation of chemokine (C-X-C motif) ligand 1 production
Species: Bos taurus
Database: Gene Ontology annotations
Description: Any process that activates or increases the frequency, rate or extent of chemokine (C-X-C motif) ligand 1 production.
Identifier: GO:2000340
Synonyms: positive regulation of CXCL1 production; positive regulation of KC production; positive regulation of keratinocyte derived chemokine production; positive regulation of SCYB1 production
Parent terms: is a positive regulation of chemokine production; is a regulation of chemokine (C-X-C motif) ligand 1 production
Regulates: positively regulates chemokine (C-X-C motif) ligand 1 production
Aspect: biological process
Evidence codes: IEA electronic annotation

Genes annotated directly (1):
- IL17A (interleukin 17A): involved in, IEA
